carcinine transmembrane transporter activity
Drosophila melanogaster, Gene Ontology annotations

Enables the transfer of carcinine from one side of a membrane to the other.

Identifier: GO:1905131
Parent terms: is a modified amino acid transmembrane transporter activity; is a azole transmembrane transporter activity
Aspect: molecular function
Evidence codes: IDA direct assay; IMP mutant phenotype

Genes annotated directly (1):
- CarT (Carcinine transporter): enables, IDA PMID:26653853; IDA PMID:26713872; IMP PMID:26713872; IDA PMID:26923590
